Organism: Homo sapiens
Source: Probes & Drugs

Targets (6):
- GABRB3 (gamma-aminobutyric acid type A receptor subunit beta3): cellular pActivity 5.94
- GABRB2 (gamma-aminobutyric acid type A receptor subunit beta2): cellular pActivity 6.6
- GABRA2 (gamma-aminobutyric acid type A receptor subunit alpha2): cellular pActivity 6.38
- GABRA5 (gamma-aminobutyric acid type A receptor subunit alpha5): cellular pActivity 5.94
- GABRA1 (gamma-aminobutyric acid type A receptor subunit alpha1): cellular pActivity 6.6
- GABRG2 (gamma-aminobutyric acid type A receptor subunit gamma2): cellular pActivity 5.94

Compound: PD093198
